Disease: DOPA-responsive dystonia
Species: Drosophila melanogaster
Database: Alliance of Genome Resources disease annotations
Description: A dystonia characterized by generalized dystonia, diurnal fluctuation of symptoms, and a dramatic therapeutic response to L-dopa that has material basis in heterozygous mutation in the GCH1 gene on chromosome 14q13.
Identifier: DOID:0090043
Synonyms: autosomal dominant Segawa syndrome; DOPA-responsive dystonia, autosomal dominant; DOPA-responsive dystonia with or without hyperphenylalaninemia; DRD; dystonia 5; dystonia 5, Dopa-responsive type
Parent terms: is a autosomal dominant disease; is a autosomal recessive disease; is a dystonia
Evidence codes: IEA electronic annotation

Associated genes (1):
- Pu (Punch): implicated via orthology, IEA based on GCH1 (Hsa)
